Organism: Homo sapiens
Source: ChEA3 tissue library, pancreas
Content: genes co-expressed with the factor in samples of this tissue

Co-expressed genes (300):
IGFBP1, R3HDML, MTCYBP16, SSTR5, SIGLEC16, GGTLC5P, BMP7, LRP5, FRMD8, AHRR, ESPNL, HS3ST1, C1orf94, PCSK6, CLMP, FOXL2NB, ELFN2, BCRP4, SLCO4A1, GGT1, ADM2, TOR4A, SLC1A1, SLC1A5, SPTBN2,
APLP2, SLC6A9, PCNX3, FAM187B, FOXL1, RP11-736N17.11, RXFP4, LHX1, CHPF, OR2AL1P, CRLF2, ADRA1B, HLA-U, ADRA1D, RP11-536P16.5, PCDHGA10, EDAR, HOXA13, AC254788.1, TNFSF15, SHISA2, PARP4P1, CTSA, TRPV2, C1QTNF8,
PLCD3, DUSP5P1, ARAP1, GGT3P, SLC15A1, CSMD2, KB-1269D1.8, DASS-397D15.4, RP11-762B21.5, UGT1A10, ACKR4, AL357140.1, CD24P4, ADAMTS15, ZDHHC8BP, STRA6, RP1-290F12.3, PHB1P5, ARRB1, HTR1D, PC, SHMT2, CH507-154B10.3, RP11-474N8.9, HIGD1AP6,
CHST7, PDPK2P, ITGB5, LTBP3, RP11-49I11.3, ZNRF2P1, RP11-417J1.3, CPT1A, SERPINE2, ABCD1, ITGB4, MTND3P1, SLC35F6, AMIGO2, C1orf226, HSD17B2, DND1P1, SLC7A5, HMGB4, PLA2R1, SHH, PLEC, GPR39, PCK2, PHGDH,
TGFBR2, RANP9, OMP, TNRC18, CHAC1, RXRA, RIN1, RP11-467L13.5, RPE65, STAC, CDC42EP2, AC087762.1, IGLVVI-25-1, CELSR1, KIAA0040, H3-4, TMT1B, RP11-565P22.6, FGFRL1, TRERF1, WNT7B, PITPNM1, CTD-2228K2.1, HLA-Z, DPY19L1,
CLIP2, RP11-74M13.3, CHRM1, RP11-10K17.3, NXPE2, BCAN, CLSTN1, SULF2, VTI1BP4, TBX15, SP9, SLC14A1, RP13-122B23.9, SPATA25, UNC5A, CACNG6, BAHCC1, MARS1, TNFRSF8, PAX8, PYCR1, ANK1, UGT1A13P, HPCAL1, CYP2S1,
RP11-241M13.2, ZNF341, NCDN, DRD1, HLA-DRB7, TNFRSF11B, SNTB1, TOX2, IRS2, GJD3, LMO4, SBF1, SLC20A1, NGEF, EN1, SLAMF6P1, LGR6, RP11-958N24.1, GGT4P, NIBAN1, NAGA, PSAT1, ZNF319, UGT1A4, DOLK,
CLRN3, EVPL, AKAP1, PNPLA6, PTPN23, NAB2, GLB1L2, ISL2, STPG3, UNC93B1, RP11-392E22.5, TAS1R3, RETSAT, GJA3, C2CD2L, LAMA5, PCDHGB6, PRKAB1, TPCN1, TIGD5, ZIC2, DHRS3, HLA-DRB6, RP11-375A20.1, CA15P1,
KIF7, MEPCE, RELA, CNTNAP3, ENTPD5, TMEM185B, VPS11, HSPE1P21, FAM53A, ELOCP18, ALG12, PCDHGA9, IL17RA, KLF5, AC108479.2, SEBOX, DDX11, NTN3, TWF2, OBSCN, ZSWIM3, RP11-756D7.1, RP11-482L11.1, TINAG, ACTL10,
PCDH7, NFRKB, HFE, SLC35E4, C11orf68, NLRX1, RBM17P2, AP5B1, ORAI1, CORO7-PAM16, ACSL5, SHB, HCFC1, PEX10, AK3P5, CATSPER1, NCOR2, ZNF628, EGFR, ZNF696, BAG6, MUS81, SHMT1P1, AC011530.4, PPAN-P2RY11,
IL20RA, PKD1P1, VPS51, CTD-2022H16.3, ZBTB45P1, CRTAP, GALR3, NUP210, R3HDM2, BLID, VIPR1, SLC52A2, U51561.1, TRIOBP, INPPL1, CRAT, HSPA12A, SLC38A1, SREBF1, GMEB2, EIF3C, CICP18, C22orf15, ALG1L6P, SLC26A1,
CALML6, RP11-1223D19.2, DPEP1, SLC4A2, SNORC, IL31RA, POLRMTP1, GPT2, CPNE7, RP11-324F21.1, SLC13A3, RP4-816N1.8, COL17A1, MYADML2, RP11-343C2.10, TMEM250, GCAT, NUMA1, KLF14, KIRREL1, CTD-2135J3.4, MARCHF9, LGR5, SCN4A, NR2E1

Transcription factor: FOXL2 (forkhead box L2)
